retinoic acid catabolic process
Rattus norvegicus, Gene Ontology annotations

The chemical reactions and pathways resulting in the breakdown of retinoic acid, one of the three components that makes up vitamin A.

Identifier: GO:0034653
Synonyms: retinoic acid breakdown; retinoic acid catabolism; retinoic acid degradation; vitamin A1 acid catabolic process
Parent terms: is a diterpenoid catabolic process; is a fat-soluble vitamin catabolic process; is a retinoic acid metabolic process; is a monocarboxylic acid catabolic process
Aspect: biological process
Evidence codes: IBA biological aspect of ancestor; IEA electronic annotation; IMP mutant phenotype; ISO sequence orthology

Genes annotated directly (4):
- Cyp26a1 (cytochrome P450, family 26, subfamily a, polypeptide 1): involved in, IBA; IEA; ISO
- Cyp26b1 (cytochrome P450, family 26, subfamily b, polypeptide 1): involved in, IMP PMID:21138835; IBA; IEA; ISO
- Cyp26c1 (cytochrome P450, family 26, subfamily C, polypeptide 1): involved in, IBA; IEA; ISO
- Cyp2w1 (cytochrome P450, family 2, subfamily w, polypeptide 1): involved in, IEA; ISO
